# ELK3 (ETS transcription factor ELK3)

Organism: Homo sapiens
Source: TFLink, small-scale evidence

Targets (2):
- FOS (Fos proto-oncogene, AP-1 transcription factor subunit): chromatin immunoprecipitation assay, inferred by curator [FANTOM4_via_DoRothEA, GTRD, HTRI, TRED]; PMID 15548518, 12242287, 20211142, 27924024, 8604338, 17202159 and 1 more
- MYH6 (myosin heavy chain 6): inferred by curator [TRRUST]; PMID 29087512, 12933792
